# Nuclear Speck (GO:0016607)

Organism: Homo sapiens
Source: Enrichr library GO Cellular Component 2026
Set type: genes annotated to a Gene Ontology cellular component
Resource: http://www.geneontology.org/

Genes (320):
ACIN1, ADAMTS4, AFF2, AK6, AKAP17A, AKAP8L, ALKBH5, AP5Z1, APEX1, API5, AR, ARGLU1, ATPAF2, ATXN2L, BARD1, BASP1, BAZ2A, BCAS2, BCLAF1, BMP2K, BNIP3L, BRD1, BRD2, C12orf57, CACTIN,
CALML6, CBLL1, CD274, CD2BP2, CDC25C, CDC34, CDC40, CDC5L, CDK11A, CDK11B, CDK12, CDK13, CDYL, CHD5, CHTOP, CIRSR, CNOT7, COPS4, CPSF6, CRY2, CSNK1A1, CWC15, CWC22, CWC25, CXXC1,
CYGB, DACH1, DAZAP2, DDX17, DDX39B, DDX42, DDX46, DDX5, DGKQ, DGKZ, DHX15, DHX36, DUSP11, DYRK1A, DYRK3, EAPP, EFTUD2, EHMT2, EIF4E, ELL, ELOA, EP400, ESX1, ETAA1, EXO5,
EXOSC7, FAM107A, FAM76A, FAM76B, FANCG, FBXL4, FEV, FIBP, FOXO4, FTO, FYTTD1, GADD45A, GCAT, GCNT1, GLIS2, GPATCH2, GRK5, GSC, GTF2H2, GTF2H4, H1-4, H2AX, HABP4, HBP1, HDAC4,
HDAC5, HEXIM2, HIF1A, HNRNPU, HOXA6, HP1BP3, HSBP1, HSF4, HSPA1A, HSPA1B, HSPB3, HSPB6, IFI16, IK, IL15, IL16, ILRUN, INPPL1, ISY1, ITPKC, JADE1, KAT6A, KAZN, KIF22, KLF15,
LHPP, LIMK1, LITAF, LMNA, LPXN, LUC7L2, LUC7L3, MAML3, MAPK14, MAPK9, MBD1, MBD4, MECOM, MEF2C, METTL3, MORF4L1, MRTFB, MSL1, MSX2, NCAPG2, NDC80, NFATC4, NFKBIZ, NR0B1, NR1H4,
NR2F6, NR3C1, NR4A1, NR4A2, NRDE2, NSL1, NSRP1, NUGGC, NXF1, OGG1, OIP5, PABPN1, PAK2, PALB2, PARN, PASD1, PCBP1, PHF5A, PHF7, PIP5K1A, PLAG1, PLCB1, PLRG1, PNISR, PNN,
POLDIP3, POLI, POLR2D, POMP, POU4F2, PPIE, PPIG, PPIH, PPP1R16B, PPP1R8, PPP4R3A, PPP4R3B, PQBP1, PRCC, PRKAA1, PRKAA2, PRKACA, PRKN, PRP4K, PRPF19, PRPF31, PRPF4, PRPF6, PRPF8, PSKH1,
RAD18, RADX, RBBP6, RBM10, RBM11, RBM14, RBM15, RBM15B, RBM19, RBM25, RBM39, RBM4, RBM4B, RBM8A, RFXAP, RMI2, RNF34, RREB1, RSBN1L, RSRC1, RTEL1, RUVBL1, S100A11, S100PBP, SAP130,
SAP18, SAP30BP, SARNP, SART1, SCAPER, SCNM1, SDCBP2, SDE2, SEL1L2, SETD1A, SF3A1, SF3A3, SF3B1, SF3B2, SFMBT2, SGK1, SGO1, SIRT7, SLU7, SMC4, SMC5, SMG7, SMU1, SMURF2, SNRNP40,
SNRNP70, SNRPA1, SNRPB2, SNURF, SNW1, SON, SPRTN, SREK1, SRPK1, SRPK2, SRRM1, SRRM2, SRSF1, SRSF10, SRSF11, SRSF12, SRSF2, SRSF3, SRSF4, SRSF5, SRSF6, SRSF7, SRSF8, SRSF9, STK17A,
SYF2, TAF5L, TCERG1, TCF12, TCF15, TCIM, TCP11L2, TENM1, TERT, TFIP11, THAP7, THOC1, THOC6, THOC7, THRAP3, TIMM50, TKT, TMEM179B, TOPORS, TRIM69, TUT1, U2AF1, U2AF2, UBASH3A, UNC45A,
USH1G, USP36, VIRMA, VPS72, WBP4, WHR1, WRN, WT1, WTAP, YLPM1, YTHDC1, ZBTB16, ZBTB18, ZC3H13, ZC3H14, ZC3H18, ZNF217, ZNF446, ZNF621, ZNF821
